Organism: Drosophila melanogaster
Source: Gene Ontology annotations
Aspect: biological process
Evidence codes: IMP mutant phenotype

Genes annotated directly (2):
- Gp93 (Glycoprotein 93): involved in, IMP PMID:20044986
- LanB2 (Laminin B2): involved in, IMP PMID:21387145

GO term: endodermal digestive tract morphogenesis
The process in which the anatomical structures of the endodermal digestive tract are generated and organized. The endodermal digestive tract includes those portions of the digestive tract that are derived from endoderm.
Identifier: GO:0061031
Parent terms: is a digestive tract morphogenesis
